Signature: Lung_Landi10_34genes
Species: Homo sapiens
Database: GeneSigDB
Description: Table 2. Thirty-four miRs that significantly (at P < 0.0001) differentiate adenocarcinoma from SQ samples in male smoker patients (n = 205) MiRs are sorted by the parametric P value from the univariate test. The model was adjusted by age
Tissue: Lung
Study organism: Human
Platform: miRNA Array
Source paper: PMID 20068076, Table21

Genes (26):
MIR106A, MIR106B, MIR107, MIR146B, MIR17, MIR191, MIR195, MIR20A, MIR26B, MIR29A, MIR29C, MIR30B, MIR30D, MIR491, MIR498, MIR509-3, MIR654, MIR663A, MIR98, MIRLET7B, MIRLET7C, MIRLET7D, MIRLET7E, MIRLET7F1, MIRLET7G,
MIRLET7I
